# sucrose transport

Organism: Mus musculus
Source: Gene Ontology annotations
Aspect: biological process
Evidence codes: IDA direct assay; IEA electronic annotation

The directed movement of sucrose into, out of or within a cell, or between cells by means of some agent such as a transporter or pore. Sucrose is the disaccharide fructofuranosyl-glucopyranoside.

Genes annotated directly (4):
- Slc45a4 (solute carrier family 45, member 4): acts upstream of or within, IDA PMID:25164149
- Slc45a2 (solute carrier family 45, member 2): acts upstream of or within, IDA PMID:25164149
- Slc45a3 (solute carrier family 45, member 3): acts upstream of or within, IDA PMID:25164149
- Slc45a1 (solute carrier family 45, member 1): involved in, IEA

Identifier: GO:0015770
Parent terms: is a disaccharide transport
